Organism: Homo sapiens
Source: Harmonizome dataset GAD Gene-Disease Associations
Set type: disease
Association: gene-disease associations curated from genetic association studies
Measurement: genetic association by data aggregation from genome-wide association and other genetic association studies

Genes (8):
- AGRP (agouti related neuropeptide)
- CARTPT (CART prepropeptide)
- MC3R (melanocortin 3 receptor)
- MC4R (melanocortin 4 receptor)
- NPY (neuropeptide Y)
- NPY1R (neuropeptide Y receptor Y1)
- POMC (proopiomelanocortin)
- VDR (vitamin D receptor)

Set: physical activity
The physical activity of a human or an animal as a behavioral phenomenon. (Experimental Factor Ontology, EFO_0003940)
